# DNA-dependent protein kinase activity

Organism: Xenopus tropicalis
Source: Gene Ontology annotations
Aspect: molecular function
Evidence codes: IEA electronic annotation

DNA dependent catalysis of the reaction: ATP + a protein = ADP + a phosphoprotein.

Genes annotated directly (1):
- prkdc (protein kinase, DNA-activated, catalytic subunit): enables, IEA

Identifier: GO:0004677
Parent terms: is a protein serine/threonine kinase activity
